Disease: ovarian dysgenesis 1
Species: Homo sapiens
Database: Rat Genome Database disease ontology annotations
Description: A 46 XX gonadal dysgenesis that has material basis in homozygous or compound heterozygous mutation in the gene encoding follicle-stimulating hormone receptor on chromosome 2p16.
Identifier: DOID:0080493
Synonyms: hypergonadotropic ovarian failure; ODG1; ovarian dysgenesis, hypergonadotropic, autosomal recessive; ovarian dysgenesis, hypergonadotropic, with normal karyotype; ovarian dysgenesis I
Parent terms: is a autosomal recessive disease; is a 46 XX gonadal dysgenesis
Evidence codes: IAGP association of genotype and phenotype

Genes annotated directly (1):
- FSHR (follicle stimulating hormone receptor): IAGP from ClinVar; IAGP from OMIM; IAGP from ClinVar PMID:10022448; 3 more
